Organism: Rattus norvegicus
Source: Gene Ontology annotations
Aspect: biological process
Evidence codes: IEA electronic annotation; ISO sequence orthology

Genes annotated directly (2):
- Baz1b (bromodomain adjacent to zinc finger domain, 1B): involved in, IEA; ISO
- Smarca5 (SNF2 related chromatin remodeling ATPase 5): involved in, IEA; ISO

GO term: negative regulation of mitotic chromosome condensation
Any process that stops, prevents or reduces the frequency, rate or extent of mitotic chromosome condensation.
Identifier: GO:1905213
Parent terms: is a negative regulation of cell cycle process; is a negative regulation of chromosome condensation; is a regulation of mitotic chromosome condensation
Regulates: negatively regulates mitotic chromosome condensation
